Set: LH and FSH Signaling and Steroidogenesis
Species: Homo sapiens
Database: Enrichr library Elsevier Pathway Collection
Set type: genes taking part in a curated pathway
Resource: http://www.transgene.ru/disease-pathways/

Genes (22):
PRKAR1A, FSHR, CYP19A1, CCND2, CYP11A1, PDK2, FOXL2, CGA, NR5A1, CREB1, AKT1, LHCGR, FOXO1, LHB, GNAS, PDPK1, FSHB, CYP17A1, INHA, STAR, HSD17B1, HSD3B2
